Organism: Macaca mulatta
Source: Gene Ontology annotations
Aspect: biological process
Evidence codes: IBA biological aspect of ancestor; IEA electronic annotation

Genes annotated directly (1):
- NAT10 (N-acetyltransferase 10): involved in, IBA; IEA

GO term: rRNA acetylation involved in maturation of SSU-rRNA
Any rRNA acetylation that is involved in maturation of SSU-rRNA.
Identifier: GO:1904812
Synonyms: rRNA acetylation involved in SSU-rRNA maturation
Parent terms: is a rRNA acetylation; part of maturation of SSU-rRNA
